ubiquitin-dependent protein catabolic process via the multivesicular body sorting pathway
Mus musculus, Gene Ontology annotations

The chemical reactions and pathways resulting in the breakdown of a protein or peptide covalently tagged with ubiquitin, via the multivesicular body (MVB) sorting pathway; ubiquitin-tagged proteins are sorted into MVBs, and delivered to a lysosome/vacuole for degradation.

Identifier: GO:0043162
Synonyms: ubiquitin-dependent protein breakdown via the multivesicular body pathway; ubiquitin-dependent protein catabolic process via the MVB pathway; ubiquitin-dependent protein catabolism via the MVB pathway; ubiquitin-dependent protein degradation via the multivesicular body pathway
Parent terms: is a ubiquitin-dependent protein catabolic process
Child terms with annotated genes: protein transport to vacuole involved in ubiquitin-dependent protein catabolic process via the multivesicular body sorting pathway (6)
Aspect: biological process
Evidence codes: IBA biological aspect of ancestor; IEA electronic annotation; IMP mutant phenotype; ISO sequence orthology; ISS sequence or structural similarity

Genes annotated directly (11):
- Chmp3 (charged multivesicular body protein 3): involved in, IEA
- Hdac6 (histone deacetylase 6): acts upstream of or within, IMP PMID:17785525
- Plaa (phospholipase A2, activating protein): involved in, IMP PMID:28413018
- Ubap1 (ubiquitin-associated protein 1): involved in, IEA; ISS; IBA; ISO
- Ubap1l (ubiquitin-associated protein 1-like): involved in, IEA; IBA
- Vps37a (vacuolar protein sorting 37A): involved in, ISS; IBA; IEA; ISO
- Vps37b (vacuolar protein sorting 37B): involved in, IBA
- Vps37c (vacuolar protein sorting 37C): involved in, IBA
- Vps37d (vacuolar protein sorting 37D): involved in, IBA
- Vps4a (vacuolar protein sorting 4A): involved in, IBA; ISO
- Vps4b (vacuolar protein sorting 4B): involved in, IBA; ISO

Genes annotated directly: involved in, ISS; IEA; ISO (5):
- Ptpn23 (protein tyrosine phosphatase, non-receptor type 23)
- Tsg101 (tumor susceptibility gene 101)
- Vps28 (vacuolar protein sorting 28)
- Rnf126 (ring finger protein 126)
- Rnf115 (ring finger protein 115)

Genes annotated directly: involved in, IEA; ISO (9):
- Chmp1a (charged multivesicular body protein 1A)
- Chmp1b (charged multivesicular body protein 1B)
- Chmp2a (charged multivesicular body protein 2A)
- Chmp2b (charged multivesicular body protein 2B)
- Chmp4c (charged multivesicular body protein 4C)
- Chmp5 (charged multivesicular body protein 5)
- Chmp6 (charged multivesicular body protein 6)
- Chmp7 (charged multivesicular body protein 7)
- Nedd4 (neural precursor cell expressed, developmentally down-regulated 4)

Further genes annotated to more specific terms (4):
Vps25, Stam, Vps36, Snf8
